Gene list: PC(20:2(11Z,14Z)/22:5(7Z,10Z,13Z,16Z,19Z))
Species: Homo sapiens
Database: Harmonizome dataset HMDB Metabolites of Enzymes
Link: http://www.hmdb.ca/metabolites/HMDB08353
Set type: metabolite
Association: protein-metabolite associations by manual literature curation
Measurement: association by literature curation

Genes (77):
- ABCB4 (ATP binding cassette subfamily B member 4)
- APOA5 (apolipoprotein A5)
- ARFGAP1 (ARF GTPase activating protein 1)
- ATP10A (ATPase phospholipid transporting 10A (putative))
- ATP10B (ATPase phospholipid transporting 10B (putative))
- ATP10D (ATPase phospholipid transporting 10D (putative))
- ATP11A (ATPase phospholipid transporting 11A)
- ATP11B (ATPase phospholipid transporting 11B (putative))
- ATP11C (ATPase phospholipid transporting 11C (ATP11C blood group))
- ATP8A1 (ATPase phospholipid transporting 8A1)
- ATP8A2 (ATPase phospholipid transporting 8A2)
- ATP8B1 (ATPase phospholipid transporting 8B1)
- ATP8B2 (ATPase phospholipid transporting 8B2)
- ATP8B3 (ATPase phospholipid transporting 8B3)
- ATP8B4 (ATPase phospholipid transporting 8B4 (putative))
- ATP9A (ATPase phospholipid transporting 9A)
- BDH1 (3-hydroxybutyrate dehydrogenase 1)
- CEPT1 (choline/ethanolamine phosphotransferase 1)
- CHKA (choline kinase alpha)
- CHPT1 (choline phosphotransferase 1)
- CLC (Charcot-Leyden crystal galectin)
- LCAT (lecithin-cholesterol acyltransferase)
- LPCAT1 (lysophosphatidylcholine acyltransferase 1)
- LPCAT2 (lysophosphatidylcholine acyltransferase 2)
- LPCAT3 (lysophosphatidylcholine acyltransferase 3)
- LRAT (lecithin retinol acyltransferase)
- LYPLA1 (lysophospholipase 1)
- LYPLA2 (lysophospholipase 2)
- MOGAT2 (monoacylglycerol O-acyltransferase 2)
- PCTP (phosphatidylcholine transfer protein)
- PCYT1A (phosphate cytidylyltransferase 1A, choline)
- PCYT1B (phosphate cytidylyltransferase 1B, choline)
- PEBP1 (phosphatidylethanolamine binding protein 1)
- PEBP4 (phosphatidylethanolamine binding protein 4)
- PEMT (phosphatidylethanolamine N-methyltransferase)
- PITPNA (phosphatidylinositol transfer protein alpha)
- PITPNB (phosphatidylinositol transfer protein beta)
- PITPNM1 (phosphatidylinositol transfer protein membrane associated 1)
- PITPNM2 (phosphatidylinositol transfer protein membrane associated 2)
- PITPNM3 (PITPNM family member 3)
- PLA2G10 (phospholipase A2 group X)
- PLA2G12A (phospholipase A2 group XIIA)
- PLA2G12B (phospholipase A2 group XIIB)
- PLA2G15 (phospholipase A2 group XV)
- PLA2G1B (phospholipase A2 group IB)
- PLA2G2A (phospholipase A2 group IIA)
- PLA2G2C (phospholipase A2 group IIC)
- PLA2G2D (phospholipase A2 group IID)
- PLA2G2E (phospholipase A2 group IIE)
- PLA2G2F (phospholipase A2 group IIF)
- PLA2G3 (phospholipase A2 group III)
- PLA2G4A (phospholipase A2 group IVA)
- PLA2G4B (phospholipase A2 group IVB)
- PLA2G4C (phospholipase A2 group IVC)
- PLA2G4D (phospholipase A2 group IVD)
- PLA2G4E (phospholipase A2 group IVE)
- PLA2G4F (phospholipase A2 group IVF)
- PLA2G5 (phospholipase A2 group V)
- PLA2G6 (phospholipase A2 group VI)
- PLB1 (phospholipase B1)
- PLCD3 (phospholipase C delta 3)
- PLD1 (phospholipase D1)
- PLD2 (phospholipase D2)
- PLD3 (phospholipase D family member 3)
- PLD4 (phospholipase D family member 4)
- PLD6 (phospholipase D family member 6)
- PLSCR1 (phospholipid scramblase 1)
- PLSCR2 (phospholipid scramblase 2)
- PLSCR3 (phospholipid scramblase 3)
- PLSCR4 (phospholipid scramblase 4)
- PLSCR5 (phospholipid scramblase family member 5)
- PLTP (phospholipid transfer protein)
- PNPLA6 (patatin like domain 6, lysophospholipase)
- PTDSS1 (phosphatidylserine synthase 1)
- SCGB1A1 (secretoglobin family 1A member 1)
- SGMS1 (sphingomyelin synthase 1)
- SGMS2 (sphingomyelin synthase 2)
